Organism: Caenorhabditis elegans
Source: WormEnrichr library GO Biological Process GeneRIF Predicted zscore
Set type: genes predicted for the term from their co-expression with genes already linked to it

Genes (200):
aat-3 acy-3 agef-1 alh-3 atgp-1 attf-3 B0198.3 B0205.4 B0353.1 B0393.5 bath-40 bris-1 bro-1 C01B10.11 C03A3.1 C05C8.7 C08G9.2 C15H9.4 C24B5.4 C26B9.3 C34C12.6 cdh-1 cdh-3 cdh-5 cest-17
chc-1 cip-2A clc-8 clh-5 cogc-1 copa-1 copb-1 copb-2 copg-1 crh-2 cutl-13 cutl-9 dab-1 daf-2 dapk-1 dep-1 dex-1 dhhc-7 dhhc-8 dhs-5 dip-2 dnbp-1 dsl-6 eat-6 ebp-1
egl-38 egl-44 egl-46 enpl-1 etr-1 exc-5 exc-7 F07C6.4 F10G8.8 F13E9.11 F20G2.3 F25F8.1 F28C1.3 F48F7.3 F52B10.3 F59B2.9 fbxl-3 fln-2 fnip-2 fzr-1 gly-6 gly-7 gpdh-3 hecd-1 hgap-2
hhat-1 hpo-11 hum-1 hum-2 hum-6 ikb-1 ilcr-2 inx-12 jac-1 K02E10.4 K10D3.4 kdin-1 larp-1 let-4 let-711 lgc-27 lpr-3 lpr-5 lron-8 lst-6 M03F4.6 M04F3.5 marc-6 mca-3 mig-38
mig-39 mnk-1 mrck-1 mtm-10 nhl-2 nkb-1 nphp-1 nxf-1 pad-1 par-1 pde-2 peb-1 pezo-1 phka-1 phkb-1 phkg-1 pifk-1A pigk-1 pipp-4P pitr-1 pld-1 plx-1 plx-2 pod-2 prmn-1
pst-1 ptp-1 ptr-15 qdpr-1 R148.3 rab-1 rab-11.1 rabx-5 rbc-1 rbc-2 rde-12 reps-1 ret-1 rga-2 rga-9 rin-1 rme-8 rml-3 rpm-1 scyl-1 sec-16A.1 sec-24.1 sel-2 shn-1 skn-1
slmp-1 snf-6 snx-13 sqd-1 stn-2 subs-4 syg-1 T02G5.4 T09A5.4 T19B10.5 tat-5 tbc-14 tctn-1 tol-1 tsg-101 ttc-7 tub-2 ubxn-3 ugt-57 unc-11 unc-116 unc-16 unc-40 unc-42 unc-53
unc-60 uso-1 vab-1 vab-19 vps-11 vps-50 W01C8.5 W09D10.4 wdr-62 Y39A1A.22 Y41D4A.4 Y41D4B.6 Y47D9A.1 Y47G6A.32 Y50D7A.8 Y51F10.3 Y55B1AR.2 Y56A3A.2 Y71G10AR.4 Y71H2B.8 Y75B8A.13 ZC247.2 ZK688.5 zoo-1 zyg-8

Gene list: proteolysis (GO:0006508)
